ZNF48 (zinc finger protein 48)
Homo sapiens, ChEA3 tissue library, liver

Content: genes co-expressed with the factor in samples of this tissue

Co-expressed genes (300):
MIER2, ABCC10, DPH7, DAPK3, BAX, ZNF646, ZNF526, IGF2BP1, ATG16L1, PYCR1, SMARCB1, PHF23, P3H1, HGS, VAT1, SLC39A7, CD2BP2, CASKIN1, MINAR1, LLGL1, ADAT3, VPS18, PGP, C17orf100, RP11-309L24.6,
EMC8, LDAH, ZNF764, VPS33B, DBN1, TPD52L2, MARS1, KLHL17, ZFP69B, RIC8A, DVL2, AP3D1, XPO5, AEN, B4GALT3, SPINDOC, SAMD10, RPN2, NT5DC2, RP9P, HSP90AB1, EIF3C, CPSF4, KCTD5, RABEP2,
CDC42EP2, AKT1S1, ARID3A, TCP1, CTDP1, HUS1B, KLC2, ARHGEF16, BAK1, ZBTB9, MAPK3, TRIM71, TMEM51, TYRO3, PCDHA12, ACTR1A, GJC2, PYGB, LMTK3, ACLY, PRMT1, CFL1, STX3, MAP2K2, LRRC41,
PRR19, CADM4, WDR53, CBX1, RPSAP44, STK11IP, DAGLA, RBM12, TIGD3, DDOST, GTF2F1, THAP8, ATXN7L3, STK25, PICK1, PAPSS1, ZNF607, FHL3, NECTIN2, EPHB4, DOLK, CCDC137, B3GLCT, PLAGL2, CHST10,
NSUN5, INAVA, PCDHA11, RPAP1, PCBP4, DPP3, TOE1, KDELR1, CCNJ, MED24, NOMO1, CTXN1, TUBB3, EDA, AC091654.7, TMEM243, WDR1, PURG, ANKRD34A, ENTPD6, INTS9, APBB1, PRKCSH, AXIN1, SAE1,
SLC7A6, RAB38, PAGR1, ATAD3A, ARFGAP1, TMEM201, GTF3C1, DCBLD1, VCP, CBARP, ZNF738, HACD1, LRRC1, CCT7, AGGF1P1, SUPT5H, CTB-50L17.10, ZNF184, DTNBP1, THOC5, MTCH1, CUL7, CNKSR1, DDB1, TRIM11,
SPMIP5, TVP23C-CDRT4, SEC61A1, MAPK12, YKT6, DCUN1D5, HOXA2, BOD1, BYSL, TMED9, CCNL2P1, NRBP1, FLII, TBC1D10B, CDK16, MAGEF1, ALDH18A1, HNRNPA0, RCN2, SLC3A2, USP11, SPSB2, PLEKHG6, ESRP1, DUSP13B,
MTND2P6, ABHD16B, PPP2R1A, DDX28, RNF216, TMEM87B, TMC7, TAS2R40, BRICD5, ZNF74, RRP36, TRNP1, RP11-1134I14.6, BBC3, HNRNPCP6, NR6A1, BAP1, CARM1, MVD, CCT6A, SNRPB, EPHX4, FAM241B, RPL35AP31, CLIC1,
CMTM4, TMEM184B, AGGF1P2, LRRC42, BTF3P15, POLR3A, SMARCD1, PVR, GEMIN2, DUSP9, ASB10, SLC29A2, RP11-170N16.2, IMPDH2, ALKAL1, PRKRIP1, RNF34, UGT8, GBA2, NCBP2, SEPTIN9, SCAMP4, TBKBP1, RUSC1, DLG5,
MEGF8, CNOT11, LHFPL2, NEDD4L, ERCC2, VIL1, TM9SF4, GNB1L, ATP6AP1, MARCKSL1, NEU1, PLXNA3, SPRING1, MOGS, CTD-2182N23.1, MAEA, CLCN1, C14orf119, RPS19, MAGED4B, FBXL19, IGF2BP2, NAT14, DHRS11, INTS11,
FLNC, SF3B2, HIC2, BRMS1, NAT10, RP11-758N13.3, ACTRT1, TSEN15P2, CLCN2, GMEB2, SPATA2, IWS1, CIB3, ZUP1, HDAC2, ZNF668, GTPBP4, CABLES2, EIF2S2, ZNF319, CCAR2, RP11-144G6.13, APLP2, ZDHHC7, SQLE,
B4GALT2, RP5-1187M17.10, NCDN, TTLL4, FHOD1, RPS2P24, MRPL18, RNF220, RPUSD1, CENPO, DEAF1, STT3A, PIGZ, CHMP1A, ACTR8, EDC4, SPINT1, PUSL1, DCTN5, TBCB, LRRC59, PPP4C, RP11-111F5.2, TRIM28, PLXNA1
